Organism: Saccharomyces cerevisiae
Source: YeastEnrichr library GO Biological Process 2018
Set type: genes annotated to a Gene Ontology biological process

Genes (10):
LDB19, ART5, ALY2, CSR2, ALY1, ROG3, RSP5, RIM8, ROD1, ECM21

Gene list: ubiquitin-dependent endocytosis (GO:0070086)
